# EEG with generalized polyspikes

Organism: Homo sapiens
Source: Human Phenotype Ontology gene annotations

EEG with repetitive generalized sharp transient waves of a duration less than 80 msec.

Genes with this phenotype in their diseases (7):
- CNTNAP2 (contactin associated protein 2): CNTNAP2-related developmental and epileptic encephalopathy (ORPHA:163681, frequent)
- GRN (granulin precursor): neuronal ceroid lipofuscinosis 11 (OMIM:614706, 2/2)
- CHD2 (chromodomain helicase DNA binding protein 2): developmental and epileptic encephalopathy 94 (OMIM:615369, 4/6)
- PIGA (phosphatidylinositol glycan anchor biosynthesis class A): multiple congenital anomalies-hypotonia-seizures syndrome 2 (OMIM:300868, 2/2)
- EFHC1 (EF-hand domain containing 1): juvenile myoclonic epilepsy (OMIM:254770)
- GRIN2A (glutamate ionotropic receptor NMDA type subunit 2A): Developmental and epileptic encephalopathy with spike-wave activation in sleep (ORPHA:725, occasional)
- BAIAP2 (BAR/IMD domain containing adaptor protein 2): developmental and epileptic encephalopathy 120 (OMIM:621468, 1/1)

Identifier: HP:0012001
Synonyms: EEG with generalised polyspikes
Parent terms: is a EEG with generalized epileptiform discharges
